# ETYA

Organism: Homo sapiens
Source: DSigDB
Evidence: PubChem bioassay activity

Targets (20):
- UBA2 (ubiquitin like modifier activating enzyme 2)
- KAT2A (lysine acetyltransferase 2A): Potency 2.2387 uM
- MCL1 (MCL1 apoptosis regulator, BCL2 family member): IC50 0.44149 uM; Absolute IC50 1.78 uM
- BLM (BLM RecQ like helicase): Potency 12.5893 uM
- PTPN7 (protein tyrosine phosphatase non-receptor type 7): IC50 15.4 uM; IC50_Mean 20.0 uM
- POLB (DNA polymerase beta): Potency 1.122 uM
- DUSP1 (dual specificity phosphatase 1)
- APAF1 (apoptotic peptidase activating factor 1)
- PLA2G7 (phospholipase A2 group VII)
- EIF4G1 (eukaryotic translation initiation factor 4 gamma 1)
- DUSP3 (dual specificity phosphatase 3)
- BAZ2B (bromodomain adjacent to zinc finger domain 2B): Potency 3.9811 uM
- EIF4H (eukaryotic translation initiation factor 4H)
- APOBEC3G (apolipoprotein B mRNA editing enzyme catalytic subunit 3G): Average IC50 0.86 uM
- PHOSPHO1 (phosphoethanolamine/phosphocholine phosphatase 1)
- GRK2 (G protein-coupled receptor kinase 2)
- UBE2I (ubiquitin conjugating enzyme E2 I)
- EHMT2 (euchromatic histone lysine methyltransferase 2): Potency 10.0 uM
- SAE1 (SUMO1 activating enzyme subunit 1)
- POLK (DNA polymerase kappa): Potency 10.0 uM
